Organism: Homo sapiens
Source: miEAA, miRPathDB GO Biological process mature

microRNAs (3):
- hsa-miR-4720-3p
- hsa-miR-4804-3p
- hsa-miR-495-3p

microRNA set: PERK-mediated unfolded protein response
